Curated Gene Ontology annotations of one organism
Evidence codes: EXP inferred from experiment

extracellular region (cellular component, GO:0005576)
- J7H670 (L-amino acid oxidase Lm29): located in, EXP PMID:22963728

L-amino-acid oxidase activity (molecular function, GO:0001716)
- J7H670: enables, EXP PMID:22963728

L-phenylalaine oxidase activity (molecular function, GO:0106329)
- J7H670: enables, EXP PMID:22963728

Organism: Lachesis muta
